Organism: Homo sapiens
Source: ChEA3, ENCODE ChIP-seq library
Content: genes bound by the factor in one ENCODE ChIP-seq experiment

Putative targets (1378):
ZNF552, CDC20, TRAIP, SLC25A44, OAF, MAGEA1, SP2, METTL2B, ZNF770, SNRNP200, PTRH2, PSME3IP1, ZNF808, PCGF1, BIRC2, PJA1, ZNF573, ZNF277, GNPTG, CCDC15, VPS37C, COQ9, ATP5F1E, TRMT10C, ZNF84,
TMEM67, TSLIG3A, DUT, TAF11, PRMT1, CHST14, UNC93B1, GOPC, TAF10, CPNE1, SARS1, SMG5, CLTA, CARS1, PML, ALG8, ANP32B, RPL26, COPB2, RWDD3, TBC1D7, THOC6, KDM5A, COMT, VIRMA,
PPHLN1, SLF1, NUDT13, MSRB1, CCRL2, VPS11, SART1, POLL, STYXL1, METTL15, GOLM2, USPL1, UQCRFS1, AAK1, NXT1, DPH7, ZNF230, GSPT2, RBM34, HAUS8, TRAFD1, ZSWIM6, ZNF197, DNAJC16, TTC4,
NDUFAF1, NCBP1, SMG7-AS1, SELENOK, TMEM69, RFC3, ADH5, RBM19, PTS, GGT7, GTSE1, POLR3A, RPP14, MIR4707, HNRNPA1L2, RBM28, CSTF2T, PIGT, PLPBP, ULK4, SHQ1, NOP58, GLB1L, METTL2A, ZCCHC7,
CFAP36, GPS2, TMEM214, PPIE, THUMPD3, GNAI3, NAA15, BRF2, ZNF773, G3BP2, BOD1L1, MAGEB2, POLR2J4, RPL26L1, TPK1, KCTD9, METTL14, RWDD2A, MELK, SDF4, VTA1, TRIM25, NEK9, TAF13, NARS1,
SNHG20, PAFAH2, TMCO1, TRMT1, EFL1, TRIM59, PPP4R3B, PIP4K2C, PDF, GNL2, ATAD1, RPS23, ECD, EIF3H, COQ8B, COX5B, NFATC2IP, ZNF846, SYAP1, PDCL3, UBE2V2, CASP2, UTP18, CEP83, ZNF182,
TBC1D14, PDAP1, RNGTT, GJC3, NDUFV1, FYRD1, TXNL1, SBNO2, RTL8C, RNF126, RPL36A, PHRF1, ZNF337, BPGM, SPIN3, PSMD9, SNAPIN, ZNF629, IER2, SLC25A5-AS1, MAGOH, ABHD2, SLC30A6, CUL9, TMA7,
DNLZ, COX6A1, PRKN, STX6, TSNAX-DISC1, DTYMK, HNRNPUL1, MARK3, GFM2, SMARCA4, GTF3A, WFDC3, INTS12, KIF23, TM9SF1, EGFL7, GEMIN7, VPS4B, FANCC, NOC3L, ZNF493, SMU1, BORCS5, BTF3, PSMD4,
RPL41, DNAJB9, ZNF674, HACL1, EAF1, FAM120B, FANCD2, AP1S2, TRAK2, ZNF815P, PARK7, HARS1, IP6K2, LEPROTL1, PLEKHM3, PRMT3, OFD1, FAM86DP, TSLIG3B, RPL32, UTP6, UEVLD, URM1, COPS6, KRT18,
FBXW8, PPIL2, ZNF620, SGO2, CCDC71, COMMD2, MARCHF6, BPNT2, ZNF461, BABAM1, WDR35, TMEM186, CHCHD5, MED23, TUSC2, PIGY, TBP, CHD8, ZNF177, RINL, ZNF180, TBC1D13, TMSB10, VPS16, SCFD1,
CIRSR, SPI1, PNN, PCED1A, LINC00265, HMGA1, ZNF830, ZNF586, MRPL3, PSRC1, SECISBP2, DNAJA1, MAGEA12, RAI1, TM2D3, WDR24, CNOT10, ZNF587, GOLGA5, CYP4V2, SPTLC2, BCL2L13, GLI4, ORMDL3, UBASH3A,
NQO1, ZNF496, MFAP3, NCOA3, TATDN3, LZTFL1, FANCL, ZSCAN9, PANK3, TAF1C, ZNF513, SFXN1, ZNF562, EPB41L2, NELFB, DENR, ZSCAN20, PDP2, UTP11, CCDC159, ZNF684, DDHD1, NSMCE1, RAD51C, ZNF561,
ZBTB6, NDUFA2, RPA2, GTSF1, MIR718, MTRF1, ZFYVE1, CFAP263, GEMIN8, SAR1A, ZSCAN23, GJC2, DDX50, ZNF45, NDUFB6, ZNF517, APPL1, ZNF408, INTS5, SNHG11, ZNF572, RTN4, RPS15, RNF130, PPP2CB,
ZDHHC4, ADAM17, CCDC121, CCP110, KIAA0825, SPIN2B, ASB3, SLC37A3, LANCL1, LINC00240, KDM1B, NUP50, CHUK, TEKT4P2, REXO4, ZNF726, POM121C, POFUT2, HMX3, NIPA2, HEBP2, COPG1, CEP131, MARS1, CPD,
CEP135, OPN3, KRT8, ZNF112, ARL5B, WASL, COMMD6, POLA1, WASHC5, CBR4, RBSN, COG8, THPO, PHF5A, ZNF283, SDR42E1, ZNF266, NAA60, YAE1, CYB5R5, CIAO2A, KAT8, BAG4, SMIM26, ARPC5L,
SURF1, IFT56, RASGRP4, DNAJC24, ABCA15P, TBCE, AREL1, FBXO33, EIF5, BLOC1S5, RBM12, KLHL28, ERGIC1, DCDC1, GTPBP4, IP6K1, ZMPSTE24, ZBTB43, ZFAND4, LINC01194, SRSF5, AP3B1, KIF18A, OVCA2, GTF2F1,
SCARNA2, ACAP2, MAPK1, BCL2L2-PABPN1, DHX36, DDX53, TTC23L, ALKBH4, PAPSS1, SUPT4H1, NEMP2, ZZEF1, ZBTB26, MAPK9, SACK1G, FAM114A2, CPEB3, PYGO2, TAF2, ZNF235, SHARPIN, SPSB2, VMP1, SSR3, KHDC4,
AFG1L, ZNF429, TOPBP1, RAD18, TMEM161A, AURKC, RFC5, METAP2, SF3B5, FAM86C1P, DROSHA, BATF2, ZCCHC8, SP140L, TEFM, STAT6, FERMT3, STIL, SRSF9, GNPDA2, MAGED1, HPS6, ZNF417, PDPK1, ERCC5,
HMGN4, USP6NL, L3MBTL2, ZKSCAN7, LACTB2, HELQ, NOP56, ZKSCAN4, DNAJC14, CDK5RAP2, TBCEL, GTF2A2, GUK1, SURF4, ANKRD34A, ZNF441, HSPE1-MOB4, XRN1, ITGB3BP, ATAD3B, HSPE1, THADA, EIF3L, RPL23AP7, SRP72,
CYRIB, POLR3E, RICTOR, TMED3, UXT, ERVK13-1, CALR3, ARF3, RPLP1, SLC1A5, DXO, GATB, RAI14, ZNF875, SENP7, IQUB, DPP3, SPAG8, KRR1, RARS2, MRPS10, ATG4B, OSTM1, LRRC58, NUB1,
FUZ, PRIM2, TRAPPC11, MAGEC1, PSMG3, RPL36A-HNRNPH2, LLPH, EMC8, HEATR1, UQCRQ, SEC24C, ADPRS, ZNF91, WDR31, ANKEF1, DCP1A, AVEN, TMEM94, ATG2B, OST4, HDLBP, XPNPEP3, IK, BTG1, RPS26,
NSL1, RABGGTA, FDPS, ATP13A1, ZNF234, ACAD11, HIGD2A, TTF1, HGS, MRPL47, ETF1, FSIP1, ATM, ARHGEF2, ZFP14, PEX10, DHX8, EXOC2, ZNF227, CUL7, DRC4, SAAL1, KDM5C, VMA21, ELAC1,
ING4, BBS12, CPSF7, RAP1B, LARS1, MDM4, SNX18, DHRS11, TRIM44, ZNF619, SRPRA, ZRSR2, TMEM14B, SPATA4, USP30, ACP2, ZNF621, WASHC4, SLC25A16, PSMB4, ZNF695, MAK16, VPS41, RPF1, CXADR,
PSMC3, MIR4252, ZNF226, TNFRSF10B, GTF3C5, SH2D2A, ZNF692, ITPR1, PUM3, TOP3A, ZNF275, GIN1, TRMT10B, OGFOD2, CDK5RAP3, SBDSP1, FBXL4, VTI1A, MCU, SPATA6, ZC3H18, LUC7L3, WDR83OS, ZNF397, SMG8,
ZNF543, SEC14L1, RB1, STK11IP, CDKN2AIP, ZNF121, CTTN, PLEKHA1, TTC33, GMFG, RAMAC, HINFP, BRAP, GOSR2, MFN1, ZSWIM3, FNTA, KLHL6, ATP6V0D1, TRIP4, NABP2, MOSPD2, RPL8, ROM1, FBXO38,
ARMC7, ZNF501, RNASEH1, WDR55, UTP3, RRN3, RETREG2, RHBDD2, KIAA1586, IQGAP3, FAM50B, TATDN2, EXOC4, POLR2J2, ZNF776, LTV1, ALAD, DECR1, MED18, NAT14, TASP1, MTMR14, ATP5F1D, ZNF671, TLNRD1,
GATAD1, ZNF677, RTL8A, TPRKB, ANGEL1, TSPAN32, ZNF416, ZNF175, KIF22, ZNF107, ZNF92, M6PR, ZNF430, ZNF772, ZNF470, HEXB, ZNF169, POT1, CCDC39, MNAT1, NPM3, PGK1, CDC37L1, ZNF738, GPX4,
MAPT, STK16, VPS50, SNRPD1, MED31, FIG4, MIR4734, ADAT2, FBXO34, FNBP4, HDAC1, NUDT21, ZNF70, CHMP5, UBXN1, AP4B1, RNMT, TSNAX, POLR2J, RPS6, ATP5MK, INSIG2, MIR4706, PMS2P3, MOB1B,
KIF3B, AKAP17A, ZNF233, LYSMD1, ARIH2, PEMT, CENPH, TERF2, DMWD, TESPA1, ZNF594, TDRD6, ARFIP1, TMEM234, PREPL, HMGCS1, RPRD1B, ZNF707, RPS27, NCSTN, MEA1, RANBP10, NFKBIB, ZNF317, SEMA4B,
ORMDL2, CREB3, SF3B1, KIF4A, ARHGEF18, OSBPL11, TTC12, ZDHHC7, MCUB, TBC1D15, URB2, PEX3, RSPH1, TOR1AIP2, TEP1, AQR, GFUS, CIAPIN1, SBDS, DHX33, ASAH2B, BYSL, EME1, CEP55, LMBRD2,
ZNF419, USE1, MRPS21, METTL18, MIR4736, DHX34, ZNF560, NOL6, PRUNE1, STRAP, SNF8, EMC4, FUNDC2P2, MRPL28, ZCCHC9, POLR3C, RBMX, RSAD1, TXNDC17, KIF14, MTF1, TAF12, AKR1A1, NOSIP, SCRN2,
RPS27L, OGG1, VAC14, CD58, MDM2, TRAPPC2, ZNF273, STAU1, CGGBP1, COPS7B, GUSBP4, TMEM161B, ZNF221, RPL22L1, NCAPH2, ZER1, ZNF593, MDH1, MTRF1L, RNASEH1-DT, NDUFS3, TYW1B, BCL2L2, DZIP3, RNF4,
SUMO1, ZNF585B, MTMR10, NGRN, GALNS, NICN1, ULK3, MTFR2, UBE2F-SCLY, HIRIP3, ARPC2, PGAP3, PHF13, GGACT, U2SURP, RPL13, AIMP2, MRPL10, SNRNP27, MTERF4, GLIPR1L2, ZNF222, NIT1, ZNF264, NUFIP1,
MED8, PDZD11, CEP164, SNHG6, NCK1, RPS13, THRAP3, ZNF792, STK25, KDM2B, SSNA1, TATDN1, GPAA1, RBAK, COX16, ZNF43, UBR7, THAP6, CD33, TFAP4, EPOR, EXOC1, TUBA1C, MRPS31, ZNF569,
MRPL27, KLHDC4, RCHY1, DDX21, CCDC7, MIR3175, VPS33A, MTMR9, GNAS-AS1, FBXO46, RAD51AP2, UBE2V1, STX16, SLC35D2, NUP155, ZNF284, RP9, RPLP0, RUVBL1, ZC3H10, TTC1, MRPL39, VPS72, FAM174A, ZNF511,
G6PC3, PYCR2, GSTCD, MED6, AVL9, WIPF2, TDP1, WDR75, CCDC73, CANT1, SGPL1, PRPF31, DCLRE1C, S100Z, NUDT5, WWOX, SREK1IP1, STOML1, ERI2, ACTR6, ZNF431, ZNF626, HES6, RANGAP1, GABARAPL2,
ZNHIT6, RBM27, VPS33B, ATP6V1H, CLTC, MON2, LDAF1, PIGH, GUSBP1, TOR1A, CHCHD2, DNAJB1, SCAND2P, UBA52, RABL2A, ZNF148, ATPAF1, NUDT1, PPRC1, GOSR1, TMX3, ZNF449, MRPL58, COPS4, CWC25,
ORC5, FTL, ZNF749, TIMM17A, RRP8, NEDD1, UBA6, POLR2D, SYNJ2BP-COX16, CMC1, ECI1, MIR212, DDX19A, ZBED11, FLOT2, SLC25A15, METTL3, ICAM4, MADD, TUFM, ACLY, ZBTB3, CAPZB, SCO1, CSTF3,
ATP5F1B, CALML4, STOML2, NOP53, CDK6, UCK1, ALKBH2, ADSL, ITM2A, STN1, TECPR1, TARS1, HARS2, KIFC3, ATXN10, SNRNP40, KIN, EIF3I, HSD17B10, PPIB, MANSC1, TRIM24, TMEM167B, RPL3, GPATCH2,
FBXL12, WBP11, SF3A1, SEC22B, MTCH1, CRTC2, NSUN5, TMEM53, SAMM50, DDX47, ZNF708, ZSWIM7, FKBP1A-SDCBP2, MTHFD1, STAT2, UBR1, PGAM5, FKBP1A, DHX57, ARF4, TRIM61, CCDC150, TCEA1, RPL18A, ALG5,
SPTLC1, TMLHE, TOMM22, RPS3, RBM8A, CFAP57, PIGG, SLC25A40, RRAGA, SNRPE, AQP8, BBS10, POFUT3, SNHG8, CENPQ, ZNF785, RAB8A, ZC3HC1, CPLANE2, LRWD1, TSC2, TMEM87B, ZFP62, VPS53, INTS8,
FMR1NB, CDC26, GLTP, FBXW2, ZNF18, ZNF774, SRP54, CTNS, NDUFB10, ZNF354B, RBM3, SLC38A9, PLEKHM1P1, SWI5, GON4L, ERCC4, DFFB, ZNF502, ZSCAN12, PCYOX1L, SAP30BP, ERV3-1, FAM86HP, SUMO1P1, SDHB,
ZNF605, ZNF581, ALG10B, B4GALT7, TGS1, XRCC4, ATL3, ZNF724, STAT1, RTKN2, RNF113A, EXOC5, PUS3, SLC30A7, LIN7C, VCF2, SLC33A1, N4BP3, SPTY2D1, CCDC180, KIAA0319L, TM9SF2, MCRS1, PIGL, DPY19L4,
ZNF691, SNRPB2, TMEM208, SNRPA1, PIGC, SSBP1, OSBPL7, RPGR, MED4, FAM199X, QARS, ITM2C, DNAJB6, CARS2, POLRMT, ZFAT, RPS16, ZNF525, AP5Z1, ARHGEF1, PPIL3, USP32, CRLF3, SPOPL, AGBL2,
CCT4, TAF1B, ACBD5, PILRB, BMS1P4, ZNF398, GOLGA1, TVP23B, KATNIP, RAB12, CNDP2, FAM149B1, IFT81, IRAK1, RPAP1, AGK, ABRAXAS2, RPL24, JPX, PHOSPHO2, RPS6KC1, ZNF551, KBTBD4, ANAPC4, GSTT1,
SH2B1, SYNJ2BP, FAM120AOS, DSCC1, CIB2, CLK2, ACER2, TAB3, SLC35E3, TTI1, DBT, SVOP, MMUT, ZPR1, PRSS30P, GALE, CARD9, METTL6, THAP5, RALGAPB, SH3GL1, STK38L, FTH1, VWA8, WDR70,
MARCHF5, COA5, UNC50, FASTKD5, CEBPZ, DMAP1, DNTTIP1, KCTD18, ALKBH6, NR1H2, UBE2F, UCHL5, RDH13, GPATCH4, LAP3, PIKFYVE, ZNF334, TRADD, GLRX3, RABGEF1, DEDD, DR1, ZNF512, ZNF778, RABL2B,
WDR48, COQ3, POLI, ORC1, KDM1A, PRORSD1P, NECAP1, BUD13, EFCAB7, MRTFA, EPN1, RPL34, AP5M1, TTLL1, RAC2, BBS4, PCID2, EXOSC3, MCM4, ZNF331, CSNK1G1, C1QBP, CCT6B, ARB2A, PFDN2,
RIOK1, SPRYD3, SNRPA, TMEM35B, ZNF585A, PEX12, ZNF343, NOP2, MRPS18C, TMEM115, MRPS33, CNOT2, TFR2, NEK8, DEF6, NIPBL, PLD3, DEPDC1B, COQ10A, SYK, SPA17, LRRC47, SLC25A20, ZCRB1, HSPBAP1,
TSC22D4, CWC22, TFIP11, SPHK2, RRP36, MAGEA8, FAM234A, UBXN6, TAF7, MIOS, RPS3A, LOH12CR2, WHRN, TRIM56, MEF2A, KCTD5, STX16-NPEPL1, BLOC1S5-TXNDC5, DDX18, RPL31, ATG7, MRPS23, KRABD5, MAGEH1, MIR658,
ZSCAN32, ZNF101, TIPIN, POP5, TMEM79, CAP1, ZNF451, NKAPP1, POGZ, TBK1, ALKBH3, ZNF324, COA4, EIF3D, AKAP10, DCAKD, PIGU, MRPL24, UBA2, CLUHP3, KBTBD7, STX18, AK2, PPP1CC, METTL5,
MIR4690, UBOX5, PRKDC, HIGD2B, PSMG3-AS1, ABCD4, DTWD1, ZNF285, PPFIBP1, ZNF85, ZNF548, POLR2M, NAT9, CSAG1, RPS19, LRRC49, CNPPD1, KLC2, FKBPL, RPL38, RPL37A, HNRNPA2B1, FGD2, POLR2K, COPS2,
SMAP1, CHPF, RPF2, RPS8, YBEY, MRPL43, RNF216P1, IFT88, EIF2B2, EEFSEC, NADSYN1, POLR2F, UTP14A, GLE1, RPIA, MAP2K6, DNAL4, TGDS, MCM8, RAD54L, SP110, FBXO24, DLEC1, ZNF211, EIF4B,
ZNF814, SLC45A4, GMEB1, ERLIN2, CHERP, CDK4, ARL16, COG2, PAN3-AS1, DDX39A, ZNF578, TMEM39A, NR2C2AP, EFHC1, CCDC152, SEC61A1, NDUFB9, CRADD, ZKSCAN8, RALA, RNF168, ZNF485, PGM2, SOCS5, SLC38A10,
ZNF225, TTI2, EARS2, KIAA0753, TIMMDC1, UBE4A, MRM2, ACAD10, PRPF6, WDFY1, AEN, ANKS1A, CUL4A, CCDC77, POLK, RAD23A, ANAPC2, ZNF582, ORC3, AK9, ABCB8, HAUS6, MYL12B, SAR1B, NFS1,
COG7, THSD1P1, COX4I1

Experiment (factor, cell type, genome): GABPA K562 HG19
